Organism: Pseudomonas aeruginosa PAO1
Source: Gene Ontology annotations
Aspect: biological process
Evidence codes: IEA electronic annotation

Genes annotated directly (1):
- pyrD (dihydroorotate dehydrogenase): involved in, IEA

Further genes annotated to more specific terms (7):
- carA (carbamoyl phosphate synthase small subunit)
- carB (carbamoyl phosphate synthase large subunit)
- pyrB (aspartate carbamoyltransferase)
- pyrC (dihydroorotase)
- pyrE (orotate phosphoribosyltransferase)
- pyrF (orotidine 5'-phosphate decarboxylase)
- upp (uracil phosphoribosyltransferase)

GO term: UMP biosynthetic process
The chemical reactions and pathways resulting in the formation of UMP, uridine monophosphate.
Identifier: GO:0006222
Synonyms: UMP anabolism; UMP biosynthesis; UMP formation; UMP synthesis
Parent terms: is a pyrimidine ribonucleoside monophosphate biosynthetic process; is a pyrimidine ribonucleotide biosynthetic process; is a UMP metabolic process
Child terms with annotated genes: 'de novo' UMP biosynthetic process (7); UMP salvage (1)
